ZNF20 (zinc finger protein 20)
Homo sapiens, ChEA3 tissue library, retina

Content: genes co-expressed with the factor in samples of this tissue

Co-expressed genes (300):
DPY19L3, ZNF461, ZNF682, ZNF223, ZNF551, ZNF45, ZNF781, ZNF833P, ZNF738, ZNF610, ZNF260, ZNF146, C21orf91, CARD8, ZNF567, PAXBP1, ZFP30, ZNF69, ZNF708, IPO5P1, TSLIG3B, MIS12, ZNF559, ZNF180, ZNF558,
ZNF443, AC074141.3, ZNF266, ZNF607, PKNOX1, RPAIN, ZNF83, MSL1, CTC-325H20.7, ZNF550, ZMAT1, ZNF565, MBTD1, TTLL9, ZNF43, THOC1, HNRNPA3, SRSF6, ZNF711, GOLGA6L9, ZNF627, ZNF154, ZNF112, SPIN4, CH17-258A22.4,
RP11-242D8.2, ZNF397, RIBC2, NUDT21, CH17-5A7.1, ZNF846, HNRNPH3, CBX1, ZNF211, ZCCHC18, FAM217B, RP11-15H20.8, RBM41, TIAL1, ZNF226, LUC7L3, SMAD4, ZNF763, TMEM170A, RBMX, ZNF222, GOLGA6L4, TMSB15B, ZIK1, CTPS2,
CEP95, ZIC3, BNIP3P9, ZNF417, NPIPA7, FAM227A, ZNF8, MMD, WSB1, H2BW2, ZNF491, ZNF887P, RNFT1, YPEL1, TEFM, ZNF841, RADX, ADNP, ZNF547, ZNF559-ZNF177, NUDT11, ZNF419, ERI2, CRYZL1, ZNF334,
UTP6, HNRNPA2B1, ZNF280C, TARDBP, MYEF2, ZNF137P, RAB11FIP1P1, ZNF431, DDX17, ZNF286A, ELP2, ZNF227, SMIM17, INTS6L, ZNF587, CTC-559E9.6, RFPL3S, SETD4, ZNF681, ZNF614, SS18L1, ZNF134, RBBP9, RAB28P5, ZC4H2,
LL22NC03-80A10.6, DDX5, SMARCE1, ICE2, ZNF175, CTD-2542C24.3, RBM39, TTC3, RP5-981L23.2, ZNF529, TRA2A, ZNF776, NCBP3, ZNF253, TMSB4XP6, SCML2, SPRY3, ARMCX4, RP11-420K14.3, RRN3P1, ZNF507, RBM25, CTD-2583A14.11, RP11-115N12.1, C17orf75,
LTN1, PAFAH1B1, BNIP3P17, ZNF664, ZNF528, DCAF7, AC006116.22, ZNF182, ZNF606, ZNF878, KIAA0753, ZNF548, ZNF420, METTL4, ZNF160, OFD1, HNRNPA1L3, POLR3F, ZNF530, BNIP3P27, SLC7A3, TGIF2, HMGB3, ZNF737, SRSF11,
ARK2C, ZNF302, LOC102724594, LRRC74BNL, DNMT3B, ZNF823, POLG2, LUC7L, KATNBL1, ZNF85, RSPH14, ZNF486, VN1R81P, RCN2, OGT, VN1R83P, RTL5, PHF6, NOL11, UBE2Q2P2, ZNF730, AC006449.1, AC006449.2, RP11-420K14.2, CCNI,
SPIN3, CASP2, CCP110, ZNF285, RP11-266L9.6, ZNF234, HNRNPD, ZNF404, ZNF207, PNN, MTND6P21, BTF3L4, NXF4, POLI, ZNF714, LRRC28, BNIP3P16, ZSCAN2, CASC3, ZNF350, MEX3C, HMGN1, CWC25, TEX14BP, RPL7AP10,
CHRNA7, CECR2, ZNF726, RP11-420K14.6, TRAPPC13P1, SYNRG, FUS, SRSF1, DDX39B, RPL21P3, ZNF235, OSGEP, GPR173, BRD7, ZNF224, RSL24D1P8, GABPA, CTD-2561J22.3, RPL23AP81, PCDH19, YJEFN3, RP11-1212A22.4, GABPB1, H3-3A, ZNF439,
STX16-NPEPL1, LRCH2, VN1R108P, NXF5, PIGA, RANP4, TMEM121B, SLC25A36, HAUS1, DACH2, LRRC37B, ZFP90, TEKT1, ZNF382, ZNF649, GSE1, SRSF5, ZNF586, BNIP3P15, MTCL2, CHAMP1, ZNF566, EIF4G2, LIPI, IGLV5-52,
BNIP3P22, RP11-835E18.4, HNRNPA1, NREP, SUMO2, NINL, ZNF230, HDAC2, IQCN, RBPJ, CTD-2027I19.2, CDRT4, MTCYBP21, INSM1, ZNF133, DET1, HNRNPDL, ZNF532, ZNF433, UBA2, TMSB15A, ZNF616, ABI2, CNOT6, PSTPIP2
